Relations of Homo sapiens STK36 in MSigDB transcription factor motif sets, through Pathway Commons

STK36 has its expression controlled by HAND1; MIF; NF1; RFX1.